Disease: cerebrooculofacioskeletal syndrome 4
Species: Rattus norvegicus
Database: Rat Genome Database disease ontology annotations
Description: A cerebrooculofacioskeletal syndrome that has material basis in homozygous or compound heterozygous mutation in the ERCC1 gene on chromosome 19q13.
Identifier: DOID:0080914
Synonyms: COFS4; ERCC1-related condition; ERCC1-RELATED DISORDERS
Parent terms: is a cerebrooculofacioskeletal syndrome; is a arthrogryposis multiplex congenita; is a intellectual disability; is a cataract; is a Craniofacial Abnormalities
Evidence codes: ISO sequence orthology

Genes annotated directly (1):
- Ercc1 (ERCC excision repair 1, endonuclease non-catalytic subunit): ISO from CTD; ISO from OMIM; ISO from ClinVar PMID:17273966
